Meningomyelocele
Homo sapiens, Harmonizome dataset DisGeNET Gene-Disease Associations

Link: https://www.disgenet.org/browser/0/1/0/C0025312
Set type: disease
Association: gene-disease associations curated from genetic association studies
Measurement: genetic association by data aggregation from genome-wide association and other genetic association studies

Genes (86):
ABCC6 ACAP1 ACHE ALDH1A2 AS3MT BMP4 BMPER CBS CCL2 CD2AP CELSR1 CIC CSF2 CST3 CXCL6 DACT1 DCX DLC1 DNMT3A EYS FGF2 FGF23 FLNA FOLH1 FOLR1
FOLR2 FOLR3 FRAS1 FREM2 FUZ FZD6 GCLC GFAP GLI3 GOLGA4 GRHL3 GRIP1 HES7 HGF HLA-A HOXB7 IGF2 ITGB1 KAT2A KDM6B KIT LAMC2 LEP LEPR LOC102724560
MAB21L1 MARCKS MARCKSL1 MBNL2 MEOX2 MTHFD1 MTHFR NARS1 NGF PAX3 PDGFRA PORCN PRICKLE1 PRICKLE2 PTH RAB40B RARA RIN2 SLC19A1 SLC2A1 SLC2A2 SLC2A3 SMARCC1 SNRPB SOD1
SOD2 SOX2 SOX3 SP1 SPNS1 TBXT TUBGCP2 UGCG VANGL1 VANGL2 ZEB1
